# regulation of ethanol catabolic process

Organism: Pseudomonas aeruginosa PAO1
Source: Gene Ontology annotations
Aspect: biological process
Evidence codes: IMP mutant phenotype

Any process that modulates the frequency, rate or extent of ethanol catabolic process.

Genes annotated directly (2):
- ercS' (sensor histidine kinase): involved in, IMP PMID:20093290
- erdR (response regulator ErdR): involved in, IMP PMID:20093290

Identifier: GO:1900065
Synonyms: regulation of ethanol breakdown; regulation of ethanol catabolism; regulation of ethanol degradation
Parent terms: is a regulation of alcohol catabolic process
Regulates: regulates ethanol catabolic process
